Organism: Candida albicans SC5314
Source: Gene Ontology annotations
Aspect: molecular function
Evidence codes: IBA biological aspect of ancestor

Genes annotated directly (1):
- THI20: enables, IBA

GO term: hydroxymethylpyrimidine kinase activity
Catalysis of the reaction: 4-amino-5-hydroxymethyl-2-methylpyrimidine + ATP = 4-amino-2-methyl-5-phosphomethylpyrimidine + ADP + 2 H+.
Identifier: GO:0008902
Parent terms: is a kinase activity; is a phosphotransferase activity, alcohol group as acceptor
